# PMC10977574__F7

Organism: Homo sapiens
Source: Harmonizome dataset PFOCR Pathway Figure Associations 2024
Set type: pathway
Association: protein-pathway associations extracted from figures in published literature
Measurement: association by literature curation

Core pathway of AP intervened by SHG (PI3K-Akt signaling pathway) (Pathway Figure Optical Character Recognition, )

Genes (7):
- BAD (BCL2 associated agonist of cell death)
- GRB2 (growth factor receptor bound protein 2)
- IRS1 (insulin receptor substrate 1)
- MDM2 (MDM2 proto-oncogene)
- RAC1 (Rac family small GTPase 1)
- RXRA (retinoid X receptor alpha)
- TLR2 (toll like receptor 2)

Study: PMC10977574
Link: https://pfocr.wikipathways.org/figures/PMC10977574__F7.html
